Organism: Homo sapiens
Source: Human Phenotype Ontology gene annotations

Genes with this phenotype in their diseases (6):
- ALDOB (aldolase, fructose-bisphosphate B): hereditary fructose intolerance (OMIM:229600)
- EHHADH (enoyl-CoA hydratase and 3-hydroxyacyl CoA dehydrogenase): Primary Fanconi renotubular syndrome (ORPHA:3337, very frequent)
- GATM (glycine amidinotransferase): Primary Fanconi renotubular syndrome (ORPHA:3337, very frequent)
- NDUFAF6 (NADH:ubiquinone oxidoreductase complex assembly factor 6): Primary Fanconi renotubular syndrome (ORPHA:3337, very frequent)
- OCRL (OCRL inositol polyphosphate-5-phosphatase): oculocerebrorenal syndrome (OMIM:309000)
- SLC34A1 (solute carrier family 34 member 1): Primary Fanconi renotubular syndrome (ORPHA:3337, very frequent)

Phenotype: Bicarbonaturia
Abnormally increased concentration of hydrogencarbonate in the urine.
Identifier: HP:0003646
Synonyms: Increased urine bicarbonate concentration; Increased urine HCO3 concentration
Parent terms: is a Abnormality of urine bicarbonate level
